Curated Gene Ontology annotations of one organism
Evidence codes: ISS sequence or structural similarity

protein homodimerization activity (molecular function, GO:0042803)
- hemF (Oxygen-dependent coproporphyrinogen-III oxidase): enables, ISS

Organism: Rickettsia rickettsii str. 'Sheila Smith'
